# GATA3 (GATA binding protein 3)

Organism: Homo sapiens
Source: ChEA3 tissue library, lymphatic
Content: genes co-expressed with the factor in samples of this tissue

Co-expressed genes (300):
DRC2, FLT3LG, DOK2, SCML4, SKAP1, LEPROTL1, ZAP70, BIN2, LCK, PRKCQ, MATK, MGAT4A, SAMD3, C11orf21, MEI1, STK38, FXYD5, CASS4, BMAL1, RNF125, TESPA1, C16orf54, SNAI3, IPCEF1, HCST,
TNFAIP3, LPAR6, SPN, C5orf58, PTPN4, CD3D, GPR171, ARHGAP15, RUNX2, HACD4, FGD3, TNFRSF4, TSPAN32, BCAS2P2, TRGV10, PRR5, CDC14A, EID3, CD3E, LCP2, CLEC2B, THEM4, TRGC2, PTPN22, SIGIRR,
RP11-62H7.2, CD7, TRAT1, KLF12, RASSF1, KLRB1, RGL4, IL27RA, SLC5A2, TRAF3IP3, CD247, STK26, ICAM3, PSTPIP1, RP11-402J7.2, CACNA2D4, PAXX, CRIP1, TNFRSF25, EMP3, GIMAP2, SNX20, CBLB, ARHGAP9, UBASH3A,
RP11-1094M14.8, CORO2A, TSPYL4, RTKN2, CDC42SE1, SH3GL1P1, TMEM71, UBAC2, KLRG1, PTGER4, SDR42E2, TIAM1, TLDC2, DIP2A, MPZL3, INPP4B, PTPRCAP, RGS14, IL2RG, GMCL1, CD226, KLHL28, SCYL3, TOMM20P2, PTGER2,
CCDC184, CTRL, INPP5K, TRBC1, RP4-742C19.12, STAT4, CELF2, ABRACL, NOSIP, RPS2P24, GPSM3, ZNF764, CD96, NFKBIA, EMBP1, SH2D2A, TMIGD2, CACNB1, RASSF5, RP11-705C15.2, TRGC1, RP11-114H7.1, RAPGEF6, SACM1L, DUSP10,
BTN3A2, ERN1, TMEM229B, ITK, NLRC3, SLC4A10, DEF6, GIMAP7, DEDD2, SEPTIN1, IFITM1, S100A4, OTUD5, RBL2, CD69, PTPN7, JMY, RP4-583P15.14, SUPT3H, IKZF5, ICOS, SARAF, CAPN12, GPR174, DGKA,
RPS12P21, MLLT3, TOX, SLAMF6, RP11-692N5.2, KLRC4-KLRK1, NXT1, TSEN54, GMFG, BRD1, GALC, TRGV9, AREG, ABHD13, LINS1, PRMT2, TTC39C, NMRK1, ABCA2, TRMO, RASA2, ELMO2, ARHGEF6, GPR68, TXK,
SLA, VRK3, RAB37, PYHIN1, FKBP11, PLAAT4, IST1, XCL1, ARL4C, PLEKHF1, SCART1, B9D2, SUCLG2P4, TBC1D31, REEP4, JMJD6, NHERF1, MED30, ATF7IP2, SMAP1, MAPRE2, RANGRF, STN1, PDE4D, EVI2A,
CD200R1, CRACR2A, DENND2D, PIK3R5, RP11-209A2.1, USP20, ABHD15, RP11-217O12.1, OR7M1P, IL18RAP, HENMT1, APOBEC3H, FAM169A, NPRL2, CCNH, INPP4A, AGAP2, COLQ, CEP43, GIT2, ARHGDIB, TTLL10, PARP11, PPP1R2C, PTGDR,
RPS26P43, SIRPG, SLC7A6, CTD-2073O6.1, SGSH, TSTD1, ARMC2, NAA16, CRTAM, CORO7, PLD6, TRAV4, PPP2R2B, CDKN2D, THEM5, GTF2B, NOL4L, PLEKHN1, ADGRE5, SLA2, MSX2P1, REC8, TRAV22, IL23A, CASP8,
UNC13D, LST1, SLFN12L, HPGD, TRDC, PRKCH, TAFA1, CD47, UXT, RARG, EFHC2, FXYD7, SRSF7, FUT7, IFNL1, XCL2, RP11-734J24.1, CCND3, DAZAP2, PLCD1, RASSF7, KARS1P3, FSBP, RUNX3, YPEL5,
RPL32P29, TC2N, ARHGEF3, CARD16, MAML1, FRG1BP, IFITM2, TPT1P7, COMMD7, OXNAD1, FAM120B, TPP2, RGCC, CCDC28A, TRERF1, EDARADD, CEP78, GREM1, RP11-317B3.2, M6PR, GALM, PDE6G, PBX4, PLA2G6, GPR132
